Organism: Homo sapiens
Source: Harmonizome dataset GO Molecular Function Annotations 2025
Set type: molecular function
Association: gene-molecular function associations from curated gene annotations
Measurement: association by literature curation

Genes (8):
SLC25A19 SLC25A36 SLC25A33 ABCC5 ABCC11 SLC25A32 ABCC4 SLC25A17

Gene list: nucleotide transmembrane transporter activity
Catalysis of the transfer of a nucleotide, any compound consisting of a nucleoside that is esterified with (ortho)phosphate, from one side of a membrane to the other. (Gene Ontology, GO_0015215)
Link: http://amigo.geneontology.org/amigo/term/GO:0015215
